Set: PMC3091413__F6
Species: Homo sapiens
Database: Harmonizome dataset PFOCR Pathway Figure Associations 2024
Description: Results of pathway prediction and network modeling showing interactions between genes containing SNPs associated with risk for breast cancer and genes involved in the Notch signaling and other biological pathways (Pathway Figure Optical Character Recognition, )
Study: PMC3091413
Link: https://pfocr.wikipathways.org/figures/PMC3091413__F6.html
Set type: pathway
Association: protein-pathway associations extracted from figures in published literature
Measurement: association by literature curation

Genes (43):
- NOTCH1 (notch receptor 1)
- ESR1 (estrogen receptor 1)
- PRKDC (protein kinase, DNA-activated, catalytic subunit)
- FANCA (FA complementation group A)
- XPA (XPA, DNA damage recognition and repair factor)
- ATM (ATM serine/threonine kinase)
- RB1 (RB transcriptional corepressor 1)
- SMARCA4 (SWI/SNF related BAF chromatin remodeling complex subunit ATPase 4)
- NUMB (NUMB endocytic adaptor protein)
- RFC1 (replication factor C subunit 1)
- IGFBP3 (insulin like growth factor binding protein 3)
- WRN (WRN RecQ like helicase)
- ATR (ATR checkpoint kinase)
- EP300 (EP300 lysine acetyltransferase)
- UBC (ubiquitin C)
- PCNA (proliferating cell nuclear antigen)
- PTEN (phosphatase and tensin homolog)
- NOTCH3 (notch receptor 3)
- ERBB4 (erb-b2 receptor tyrosine kinase 4)
- BRCA1 (BRCA1 DNA repair associated)
- CCNA2 (cyclin A2)
- CDK2 (cyclin dependent kinase 2)
- NOTCH2 (notch receptor 2)
- SKP2 (S-phase kinase associated protein 2)
- JAG1 (jagged canonical Notch ligand 1)
- AR (androgen receptor)
- TP53BP1 (tumor protein p53 binding protein 1)
- CREBBP (CREB binding lysine acetyltransferase)
- RPA1 (replication protein A1)
- RPA2 (replication protein A2)
- CCND1 (cyclin D1)
- E2F1 (E2F transcription factor 1)
- CASP8 (caspase 8)
- TP53 (tumor protein p53)
- MSH2 (mutS homolog 2)
- XRCC4 (X-ray repair cross complementing 4)
- MDM2 (MDM2 proto-oncogene)
- MGMT (O-6-methylguanine-DNA methyltransferase)
- CDKN1A (cyclin dependent kinase inhibitor 1A)
- FBXW7 (F-box and WD repeat domain containing 7)
- XRCC6 (X-ray repair cross complementing 6)
- RAD51 (RAD51 recombinase)
- CHEK1 (checkpoint kinase 1)
